postnatal lethality, incomplete penetrance (part 1 of 2)
Mus musculus, Mouse Genome Informatics, Mammalian Phenotype annotations of single-gene genotypes

the appearance of lower than Mendelian ratios of organisms of a given genotype due to death of some, but not all of the organisms anytime between the neonatal period and weaning age (Mus: P1 to approximately 3 weeks of age)

Identifier: MP:0011086
Synonyms: juvenile lethality, incomplete penetrance; partial postnatal lethality
Parent terms: is a postnatal lethality; is a lethality during fetal growth through weaning, incomplete penetrance

Genes whose perturbation gives this phenotype (700):
- Scnn1g: Scnn1g<tm1Bhk>/Scnn1g<tm1Bhk> PMID:9788978
- Fmc1: Fmc1<em1Aitn>/Fmc1<em1Aitn> PMID:29371327
- Neurod1: Neurod1<tm1Mjts>/Neurod1<tm1Mjts> PMID:10639171
- Myh11: Myh11<tm2Peri>/Myh11<tm2Peri> PMID:19011095
- Edn2: Edn2<tm1Ywa>/Edn2<tm1Ywa> PMID:23676500
- Bmi1 (Bmi1 proto-oncogene, polycomb ring finger): Bmi1<tm1Brn>/Bmi1<tm1Brn> PMID:7926765; Bmi1<tm1Brn>/Bmi1<tm1Brn> PMID:18366140
- Kif26a: Kif26a<tm1.1Noh>/Kif26a<tm1.1Noh> PMID:19914172
- Cap2: Cap2<tm1a(EUCOMM)Wtsi>/Cap2<tm1a(EUCOMM)Wtsi> PMID:26616005; Cap2<tm1e(EUCOMM)Wtsi>/Cap2<tm1e(EUCOMM)Wtsi> PMID:22945801
- Gata2 (GATA binding protein 2): Gata2<tm2(Gata2)Jeng>/Gata2<tm2(Gata2)Jeng> PMID:18233958
- Trp73: Trp73<tm1Fmc>/Trp73<tm1Fmc> PMID:10716451
- Dmbx1 (diencephalon/mesencephalon homeobox 1): Dmbx1<tm1Sse>/Dmbx1<tm1Sse> PMID:17873059
- Anks1b: Anks1b<tm1b(KOMP)Wtsi>/Anks1b<tm1b(KOMP)Wtsi> PMID:28115237
- Eri1: Eri1<tm1.2Anse>/Eri1<tm1.2Anse> PMID:18438418
- Cfap53: Cfap53<em1Cya>/Cfap53<em1Cya> PMID:34124066
- Rpl5: Rpl5<Skax23-Jus>/Rpl5<+> PMID:34464976
- Otx1: Otx1<tm2(otd)Asim>/Otx1<tm2(otd)Asim> PMID:9521907
- Igf1: Igf1<tm1Arge>/Igf1<tm1Arge> PMID:12591604; Igf1<tm1.1Dlr>/Igf1<tm1.1Dlr> PMID:10537147
- Ret: Ret<tm1Heno>/Ret<tm2(RET)Jmi> PMID:20392943
- ptd (palate-tail-digits abnormality): ptd/Y PMID:2230077; ptd/ptd PMID:2230077
- Prop1: Prop1<tm1Sac>/Prop1<tm1Sac> PMID:15459176
- Pdgfa: Pdgfa<tm1Cbet>/Pdgfa<tm1Cbet> PMID:8681381; Pdgfa<tm1Cbet>/Pdgfa<tm1Cbet> PMID:14522834
- Ptpn9: Ptpn9<tm1Dny>/Ptpn9<tm1Dny> PMID:16330817
- Mmp14: Mmp14<tm1Hbh>/Mmp14<tm1Hbh> PMID:10520996
- Tab2: Tab2<tm1Aki>/Tab2<+> PMID:12556483
- B4galt1: B4galt1<tm1Yiw>/B4galt1<tm1Yiw> PMID:9155011; B4galt1<tm1Shur>/B4galt1<tm1Shur> PMID:9013935
- Hsf2 (heat shock factor 2): Hsf2<tm1Miv>/Hsf2<tm1Miv> PMID:12748967
- Agpat1: Agpat1<tm1Garg>/Agpat1<tm1Garg> PMID:28973305
- Kdm3b: Kdm3b<tm1Jxu>/Kdm3b<tm1Jxu> PMID:25892958
- Peg3: Peg3<tm1a(EUCOMM)Hmgu>/Peg3<+> PMID:24391757
- Meox2: Meox2<tm1Vpa>/Meox2<tm1Vpa> PMID:10403250
- Sdccag8: Sdccag8<tm1e(EUCOMM)Wtsi>/Sdccag8<tm1e(EUCOMM)Wtsi> PMID:25088364
- Asxl1: Asxl1<tm1.1Mjxu>/Asxl1<tm1.1Mjxu> PMID:24255920
- Glrb: Glrb<spa>/Glrb<spa>
- Dscam: Dscam<del17>/Dscam<del17> PMID:20715164
- Elavl2: Elavl2<tm1.2Ysa>/Elavl2<tm1.2Ysa> PMID:31657143
- Psip1: Psip1<Gt(betageo)1Hgs>/Psip1<+> PMID:16980622
- Hba: Hba<b3(th)>/Hba<+> PMID:7450330
- Xpnpep1: Xpnpep1<Gt(S22-1B1)Sor>/Xpnpep1<Gt(S22-1B1)Sor> PMID:23131567
- Zeb1: Zeb1<tm1Yhi>/Zeb1<tm1Yhi> PMID:9126927
- Spry2: Spry2<tm1.1Mrt>/Spry2<tm1.1Mrt> PMID:15809037
- Myo5a: Myo5a<d-l32J>/Myo5a<d-l32J>; Myo5a<d-l33J>/Myo5a<d-l33J>; Myo5a<d-l34J>/Myo5a<d-l34J>
- Pax5: Pax5<tm1Mbu>/Pax5<tm1Mbu> PMID:8790871
- Plppr4: Plppr4<tm1Roni>/Plppr4<tm1Roni> PMID:19766573
- Stub1: Stub1<tm1Cpat>/Stub1<tm1Cpat> PMID:14532117; Stub1<tm1Atak>/Stub1<tm1Atak> PMID:16111477
- Glg1: Glg1<Gt(KST005)Byg>/Glg1<Gt(KST005)Byg> PMID:20023171
- Mus81 (MUS81 structure-specific endonuclease subunit): Mus81<tm1Esse>/Mus81<tm1Esse> PMID:17293478
- Krt16 (keratin 16): Krt16<tm1(KOMP)Vlcg>/Krt16<tm1(KOMP)Vlcg> PMID:22336941
- Brd2: Brd2<Gt(RRT234)Byg>/Brd2<Gt(RRT234)Byg> PMID:19883376
- Rhbdf1: Rhbdf1<tm1.1Mfm>/Rhbdf1<tm1.1Mfm> PMID:23969955
- Prkaca: Prkaca<tm1Gsm>/Prkaca<tm1Gsm> PMID:11875122
- Magel2: Magel2<tm1Stw>/Magel2<tm1Stw> PMID:17893678; Magel2<tm1Stw>/Magel2<+> PMID:19172181
- Nkx2-5: Nkx2-5<tm1.1Burg>/Nkx2-5<+> PMID:28302382
- Cby1: Cby1<tm1Ktkm>/Cby1<tm1Ktkm> PMID:19364920
- Card14: Card14<em2Tshu>/Card14<+> PMID:29980436; Card14<em1Maak>/Card14<em1Maak> PMID:39159782
- Otx2: Otx2<tm3Tlam>/Otx2<tm3Tlam> PMID:17980036
- Mmut: Mmut<tm1Cpv>/Mmut<tm1Cpv> PMID:19088183; Mmut<em1Cpv>/Mmut<em1Cpv> PMID:34901307
- l11Jus21: l11Jus21/l11Jus21 PMID:16466971
- Ppargc1a: Ppargc1a<tm1Brsp>/Ppargc1a<tm1Brsp> PMID:15454086
- Rap1b (RAS related protein 1b): Rap1b<tm1Gwht>/Rap1b<tm1Gwht> PMID:15696195
- F9 (coagulation factor IX): F9<tm1Emg>/Y PMID:9639513
- Ppia (peptidylprolyl isomerase A): Ppia<tm1Lubn>/Ppia<tm1Lubn> PMID:15308100
- Flna: Flna<tm1.2Caw>/Flna<+> PMID:17172441
- Prmt3: Prmt3<tm1a(EUCOMM)Wtsi>/Prmt3<tm1a(EUCOMM)Wtsi> PMID:24652767
- Atp6v0a4: Atp6v0a4<tm1.1Fekf>/Atp6v0a4<tm1.1Fekf> PMID:22872862
- Jam3: Jam3<tm1Rha>/Jam3<tm1Rha> PMID:17455169; Jam3<tm1Rha>/Jam3<tm1Rha> PMID:23029139
- Strbp: Strbp<Gt(pGT1.8geo)8Pgr>/Strbp<Gt(pGT1.8geo)8Pgr> PMID:11336498
- Stxbp5l: Stxbp5l<tm1.1Aljg>/Stxbp5l<tm1.1Aljg> PMID:24744148
- sps: sps/sps
- Slc30a4: Slc30a4<lm>/Slc30a4<lm> PMID:619449
- Dvl3: Dvl3<tm1Awb>/Dvl3<tm1Awb> PMID:19008950
- Wwtr1 (WW domain containing transcription regulator 1): Wwtr1<tm1Hku>/Wwtr1<tm1Hku> PMID:18172001
- Rnd3: Rnd3<Gt(OST364657)Lex>/Rnd3<Gt(OST364657)Lex> PMID:21552537
- Col10a1: Col10a1<tm1Bhr>/Col10a1<tm1Bhr> PMID:10811836
- Slc4a1: Slc4a1<tm1Llp>/Slc4a1<tm1Llp> PMID:8808627; Slc4a1<tm1Ahc>/Slc4a1<tm1Ahc> PMID:8841202; Slc4a1<tm1Llp>/Slc4a1<tm1Llp> PMID:17056673
- Rit1: Rit1<tm1.1Tumg>/Rit1<+> PMID:30898653
- Asxl2: Asxl2<Gt(AQ0356)Wtsi>/Asxl2<Gt(AQ0356)Wtsi> PMID:19270745
- Pax7: Pax7<tm1Pgr>/Pax7<tm1Pgr> PMID:8631261; Pax7<tm2Pgr>/Pax7<tm2Pgr> PMID:8631261; Pax7<tm1.1(rtTA)Sjl>/Pax7<tm1.1(rtTA)Sjl> PMID:22869749
- Nme1: Nme1<tm1Jyd>/Nme1<tm1Jyd> PMID:12848338
- Emb: Emb<tm1Heij>/Emb<tm1Heij> PMID:38318368; Emb<tm1Heij>/Emb<+> PMID:38318368
- Amotl1: Amotl1<em1Rstot>/Amotl1<+> PMID:30375152
- Tgfb1: Tgfb1<tm1N>/Tgfb1<tm1N> PMID:7600998; Tgfb1<tm1Jmu>/Tgfb1<tm1Jmu> PMID:17353357; Tgfb1<tm1Doe>/Tgfb1<tm1Doe> PMID:11342667
- Cfap70: Cfap70<em1Chnsr>/Cfap70<em1Chnsr> PMID:37352829
- Hcfc1: Hcfc1<em1Poche>/Y PMID:35013307
- Tmprss6: Tmprss6<tm1Dgen>/Tmprss6<tm1Dgen> PMID:20200349
- Ltbp4: Ltbp4<Gt(U3Cre)1Vmel>/Ltbp4<Gt(U3Cre)1Vmel> PMID:12208849; Ltbp4<Gt(E301B04)Wrst>/Ltbp4<Gt(E301B04)Wrst> PMID:25713297
- Mir124a-1hg: Mir124a-1hg<tm1Tfur>/Mir124a-1hg<tm1Tfur> PMID:21857657
- Snap25: Snap25<tm2Mcw>/Snap25<tm2Mcw> PMID:15470145; Snap25<tm1Mtaka>/Snap25<tm1Mtaka> PMID:21949876
- Ldb3 (LIM domain binding 3): Ldb3<tm2Chen>/Ldb3<tm2Chen> PMID:12499364; Ldb3<tm3Chen>/Ldb3<tm3Chen> PMID:12499364; Ldb3<tm6.2Chen>/Ldb3<tm6.2Chen> PMID:21303826
- pdw: pdw/pdw
- Ikbkg: Ikbkg<tm1Mka>/Ikbkg<+> PMID:10911991; Ikbkg<tm1Mpa>/Ikbkg<+> PMID:10911992
- Thpr: Thpr/Thpr<+>
- Fto: Fto<tm1Urt>/Fto<tm1Urt> PMID:19234441; Fto<tm1.3Pzg>/Fto<tm1.3Pzg> PMID:21103374; Fto<tm1.2Pzg>/Fto<tm1.2Pzg> PMID:21103374
- Lfng: Lfng<tm1Rjo>/Lfng<tm1Rjo> PMID:18234727; Lfng<tm1Rjo>/Lfng<tm1Rjo> PMID:19479951
- Lpar1: Lpar1<tm1Jch>/Lpar1<tm1Jch> PMID:11087877; Lpar1<tm1Mcox>/Lpar1<tm1Mcox> PMID:14697676
- Mc2r: Mc2r<tm1Dchi>/Mc2r<tm1Dchi> PMID:17989225
- Hesx1: Hesx1<tm1Icar>/Hesx1<tm1Icar> PMID:9620767; Hesx1<tm3Jpmb>/Hesx1<tm3Jpmb> PMID:19093031
- Itgb3: Itgb3<tm1Hyn>/Itgb3<tm1Hyn> PMID:9916135
- Cnr1: Cnr1<tm1Zim>/Cnr1<tm1Zim> PMID:10318961
- Zic1: Zic1/Zic4<tm1Kjmi>/Zic1<+> PMID:15338008
- Adamts1: Adamts1<tm1Mapr>/Adamts1<tm1Mapr> PMID:14668204
- Ap1m2: Ap1m2<tm1.1Ohno>/Ap1m2<tm1.1Ohno> PMID:23684748
- Rsph9 (radial spoke head 9 homolog (Chlamydomonas)): Rsph9<em1Jwji>/Rsph9<em1Jwji> PMID:32709945
- Gldc: Gldc<Gt(EUCG0001d02)Hmgu>/Gldc<Gt(EUCG0001d02)Hmgu> PMID:25736695
- Slc6a4 (solute carrier family 6 (neurotransmitter transporter, serotonin), member 4): Slc6a4<tm1(cre)Xz>/Slc6a4<tm1(cre)Xz> PMID:19646988
- Htr2b: Htr2b<tm1Lum>/Htr2b<tm1Lum> PMID:10944220
- Qki: Qki<qk-2J>/Qki<qk-2J>
- Phip: Phip<Gt(RRJ571)Byg>/Phip<Gt(RRJ571)Byg> PMID:20816727
- Map1b (microtubule-associated protein 1B): Map1b<tm1Prop>/Map1b<tm1Prop> PMID:11121433
- Mirc36: Mirc36<tm1.1Jcav>/Mirc36<+> PMID:25124681
- Ahi1: Ahi1<tm1Jgg>/Ahi1<tm1Jgg> PMID:21623382
- Drd1: Drd1<tm1Stl>/Drd1<tm1Stl> PMID:7954836
- Ngf: Ngf<tm1Gne>/Ngf<tm1Gne> PMID:8137419
- Bmp4 (bone morphogenetic protein 4): Bmp4<tm2Blh>/Bmp4<+> PMID:16624858; Bmp4<tm1.1Jlch>/Bmp4<tm2Blh> PMID:16624858
- Slc20a1: Slc20a1<tm1Lbek>/Slc20a1<tm1Lbek> PMID:20161774
- Oca2: Oca2<p-7FR60Lb>/Oca2<p-7FR60Lb> PMID:8601493; Oca2<p-12R250M>/Oca2<p-12R250M> PMID:8601493; Oca2<p-9DTW>/Oca2<p-9DTW> PMID:8601493; 2 more
- Slitrk1: Slitrk1<tm1Jaru>/Slitrk1<tm1Jaru> PMID:18794888
- Rims1: Rims1<tm3.1Sud>/Rims1<tm3.1Sud> PMID:19074017
- nur30: nur30/nur30 PMID:12955145
- Snx5: Snx5<Gt(XA155)Byg>/Snx5<Gt(XA155)Byg> PMID:23526992
- Runx2: Runx2<tm1Ldq>/Runx2<tm1Ldq> PMID:15007057
- Inka1: Inka1<tm1Will>/Inka1<tm1Will> PMID:20175189
- Atf5 (activating transcription factor 5): Atf5<tm1Mrgr>/Atf5<tm1Mrgr> PMID:23090999
- Anp32b: Anp32b<tm1Mak>/Anp32b<tm1Mak> PMID:26558540
- Reln: Reln<rl-4J>/Reln<rl-4J>
- Hbegf: Hbegf<tm1.1Mek>/Hbegf<tm1.1Mek> PMID:12621152
- Col2a1: Col2a1<Dmm>/Col2a1<+> PMID:7276808
- Prkch: Prkch<tm1Cda>/Prkch<tm1Cda> PMID:12750259
- Fgg: Fgg<tm1Lord>/Fgg<tm1Lord> PMID:15304068
- Nipbl: Nipbl<Gt(RRS564)Byg>/Nipbl<+> PMID:32800293
- Ccnd1 (cyclin D1): Ccnd1<tm1Dsn>/Ccnd1<tm1Dsn> PMID:11134518; Ccnd1<tm1Wbg>/Ccnd1<tm1Wbg> PMID:16413468
- Gnb5: Gnb5<tm1Ck>/Gnb5<tm1Ck> PMID:12738888
- Discn: Discn<em1Zhgp>/Discn<em1Zhgp> PMID:34552092
- Atp7a: Atp7a<Mo>/Atp7a<+>; Atp7a<Mo-Tohm>/Atp7a<+> PMID:16338116
- Tmtc3: Tmtc3<Gt(JST185)Byg>/Tmtc3<Gt(JST185)Byg> PMID:21956870
- Rc3h2: Rc3h2<tm1a(KOMP)Wtsi>/Rc3h2<tm1a(KOMP)Wtsi> PMID:23583643
- Nrxn3: Nrxn3<tm1Sud>/Nrxn3<tm1Sud> PMID:12827191
- Cdk4: Cdk4<tm1Kiyo>/Cdk4<tm1Kiyo> PMID:10490638
- Nsdhl: Nsdhl<Bpa-1H>/Nsdhl<+> PMID:15639195
- Atxn1l: Atxn1l<tm2.1Hzo>/Atxn1l<tm2.1Hzo> PMID:22014525
- Bcl2 (B cell leukemia/lymphoma 2): Bcl2<tm1Dlo>/Bcl2<tm1Dlo> PMID:8170972; Bcl2<tm1Sjk>/Bcl2<tm1Sjk> PMID:8402909; Bcl2<tm1Tsu>/Bcl2<tm1Tsu> PMID:7812968
- Pex1: Pex1<tm1.1Hrw>/Pex1<tm1.1Hrw> PMID:31207289
- Foxb1: Foxb1<tm1Blh>/Foxb1<tm1Blh> PMID:9118797; Foxb1<tm1Pgr>/Foxb1<tm1Pgr> PMID:9409663; Foxb1<tm1Sli>/Foxb1<tm1Sli> PMID:9136764
- Hs6st1 (heparan sulfate 6-O-sulfotransferase 1): Hs6st1<tm1.1Wvc>/Hs6st1<tm1.1Wvc> PMID:18196599
- Twist2: Twist2<tm1(cre)Dor>/Twist2<tm1(cre)Dor> PMID:12553906
- Egfr: Egfr<wa2>/Egfr<Wa5> PMID:15366372; Egfr<tm1Wag>/Egfr<tm1Wag> PMID:7618085
- Kcnn2: Kcnn2<bc>/Kcnn2<bc>; Kcnn2<bc-2J>/Kcnn2<bc-2J> PMID:6949984
- Prox1: Prox1<tm1Gco>/Prox1<+> PMID:10080188
- Camsap3: Camsap3<tm1.1Ltm>/Camsap3<tm1.1Ltm> PMID:26715742
- Stk36: Stk36<tm1.1Ptch>/Stk36<tm1.1Ptch> PMID:16055716
- Zfp950: Zfp950<Gt(ROSA)76Sor>/Zfp950<Gt(ROSA)76Sor> PMID:17143286
- Adam17: Adam17<tm1.1Srj>/Adam17<tm1.1Srj> PMID:20603312
- Dsg3: Dsg3<sqk>/Dsg3<sqk> PMID:25542773
- Hes7: Hes7<tm1.1Dihz>/Hes7<tm1.1Dihz> PMID:19956724
- Stat3: Stat3<tm1Dnl>/Stat3<tm1Dlv> PMID:14673173
- Cebpb: Cebpb<tm1Vpo>/Cebpb<tm1Vpo> PMID:7744000; Cebpb<tm1Kish>/Cebpb<tm1Kish> PMID:7530603
- Llgl2 (LLGL2 scribble cell polarity complex component): Llgl2<Gt(XS0846)Wtsi>/Llgl2<Gt(XS0846)Wtsi> PMID:21606200
- Syne1: Syne1<tm1.1Chen>/Syne1<tm1.1Chen> PMID:19864491
- Chaserr: Chaserr<em1Wei>/Chaserr<+> PMID:31704914; Chaserr<em2Wei>/Chaserr<+> PMID:31704914
- Dab1: Dab1<scm-2J>/Dab1<scm-2J>; Dab1<scm-3J>/Dab1<scm-3J>; Dab1<scm-4J>/Dab1<scm-4J>; 1 more
- Dpmy: Dpmy/Dpmy<+>
- Eif2ak4: Eif2ak4<tm1Drc>/Eif2ak4<tm1Drc> PMID:15213227
- Usp1: Usp1<tm1.1Ada>/Usp1<tm1.1Ada> PMID:19217432
- Spef2: Spef2<bgh>/Spef2<bgh> PMID:21715716
- Runx1t1: Runx1t1<tm1Fc>/Runx1t1<tm1Fc> PMID:11463846
- Src (src proto-oncogene, non-receptor tyrosine kinase): Src<tm1Sor>/Src<tm1Sor> PMID:1997203
- Herc2: Herc2<jdf2-9R>/Herc2<jdf2-9R>; Herc2<jdf2-10R>/Herc2<jdf2-10R>
- Hdac2: Hdac2<Gt(W035F03)Joe>/Hdac2<Gt(W035F03)Joe> PMID:17322895
- Ube2w (ubiquitin-conjugating enzyme E2W (putative)): Ube2w<tm1d(EUCOMM)Wtsi>/Ube2w<tm1d(EUCOMM)Wtsi> PMID:26601958
- Rere: Rere<eyes3>/Rere<om> PMID:23451234
- Sall4: Sall4<tm1Ryn>/Sall4<+> PMID:16790473; Sall4<tm2Ryn>/Sall4<+> PMID:16790473
- hl: hl/hl PMID:13675267
- Itgb1bp1: Itgb1bp1<tm1Ref>/Itgb1bp1<tm1Ref> PMID:17567669
- Meg3: Meg3<tm1Jvs>/Meg3<+> PMID:17014736; Meg3<tm1Kono>/Meg3<+> PMID:19264764
- Cacna2d2: Cacna2d2<ent>/Cacna2d2<ent> PMID:14660671
- Minute: Minute/Minute<+> PMID:11001929
- Cnga2: Cnga2<tm1Mom>/Y PMID:10798394; Cnga2<tm1Mom>/Cnga2<tm1Mom> PMID:10798394
- Fut8: Fut8<tm1Nta>/Fut8<tm1Nta> PMID:16236725
- Csrp3: Csrp3<tm1Crni>/Csrp3<tm1Crni> PMID:9039266
- vc: vc/vc
- f: f/f PMID:17246696; f/f
- Dmtf1 (cyclin D binding myb like transcription factor 1): Dmtf1<tm1Cjs>/Dmtf1<tm1Cjs> PMID:10898794
- Nrk: Nrk<tm1Mkom>/Nrk<tm1Mkom> PMID:21715335; Nrk<tm1Mkom>/Y PMID:21715335
- Tial1: Tial1<tm1Mst>/Tial1<tm1Mst> PMID:9482885
- Brinp1: Brinp1<tm1.1Pib>/Brinp1<tm1.1Pib> PMID:27042284
- Crkl: Crkl<tm1Hkp>/Crkl<tm1Hkp> PMID:12082638
- Acvr2b: Acvr2b<tm1Enl>/Acvr2b<tm1Enl> PMID:9242489
- Itga8: Itga8<tm1Lfr>/Itga8<tm1Lfr> PMID:19769957
- Onecut1: Onecut1<tm1Flem>/Onecut1<tm1Flem> PMID:10825208
- Spta1: Spta1<sph-ha>/Spta1<sph-ha>; Spta1<sph-2Bc>/Spta1<sph-2Bc> PMID:6841965; Spta1<sph>/Spta1<sph> PMID:6763106; 1 more
- Agpat2: Agpat2<tm1Garg>/Agpat2<tm1Garg> PMID:19187773; Agpat2<Gt(OST438470)Lex>/Agpat2<Gt(OST438470)Lex> PMID:21051554
- Tnfaip3: Tnfaip3<tm1Ama>/Tnfaip3<tm1Ama> PMID:11009421
- Lefty2: Lefty2<tm2Hmd>/Lefty2<tm2Hmd> PMID:11703930
- Ace (angiotensin I converting enzyme): Ace<tm1Unc>/Ace<+> PMID:7753170; Ace<tm2Unc>/Ace<tm2Unc> PMID:9482924; Ace<tm1Mcf>/Ace<tm1Mcf> PMID:8598926
- Lrp6: Lrp6<rs>/Lrp6<rs> PMID:15469977
- Nisch: Nisch<edsn>/Nisch<edsn> PMID:28806779
- Hmx3: Hmx3<tm1Tlu>/Hmx3<tm1Tlu> PMID:9435283; Hmx3<tm2Tlu>/Hmx3<tm2Tlu> PMID:9435283
- Zfp385a: Zfp385a<tm1Ber>/Zfp385a<tm1Ber> PMID:11927637
- Slc11a2: Slc11a2<mk>/Slc11a2<mk> PMID:15849611
- Gria2: Gria2<tm1Rod>/Gria2<tm1Rod> PMID:8938126
- Kcnq2: Kcnq2<tm1.1Naas>/Kcnq2<tm1.1Naas> PMID:18483067
- Ctsl: Ctsl<fs>/Ctsl<fs> PMID:5563943; Ctsl<nkt>/Ctsl<nkt> PMID:10199917; Ctsl<tm1Cptr>/Ctsl<tm1Cptr> PMID:11023992; 1 more
- Mfsd12: Mfsd12<gr>/Mfsd12<gr>
- Acadm: Acadm<tm1Uab>/Acadm<tm1Uab> PMID:16121256
- Maz: Maz<em#Mhll>/Maz<em#Mhll> PMID:29432158
- Lama2: Lama2<tm1Eeng>/Lama2<tm1Eeng> PMID:9710454; Lama2<dy-8J>/Lama2<dy-8J>
- Lrp5: Lrp5<tm1Kry>/Lrp5<tm1Kry> PMID:11956231
- Zfp57: Zfp57<tm1.1Xjli>/Zfp57<tm1.1Xjli> PMID:18854139
- Fbxo41: Fbxo41<tm1(KOMP)Vlcg>/Fbxo41<tm1(KOMP)Vlcg> PMID:26063905
- Gap43: Gap43<tm1Mcf>/Gap43<tm1Mcf> PMID:7859286; Gap43<tm1Kmr>/Gap43<tm1Kmr> PMID:10430954
- gs: gs/gs
- Nos3: Nos3<tm1Weo>/Nos3<tm1Weo> PMID:9843834; Nos3<tm1Unc>/Nos3<tm1Unc> PMID:12176963; Nos3<tm1Unc>/Nos3<+> PMID:12176963
- Cux1: Cux1<tm1Ejn>/Cux1<tm1Ejn> PMID:15143175; Cux1<tm2Ejn>/Cux1<tm2Ejn> PMID:15143175
- Abca1: Abca1<tm1Wpfl>/Abca1<tm1Wpfl> PMID:10980140; Abca1<tm1Jdm>/Abca1<tm1Jdm> PMID:10878804
- Col4a1 (collagen, type IV, alpha 1): Col4a1<Bru>/Col4a1<+>
- Foxn4: Foxn4<tm1Xia>/Foxn4<tm1Xia> PMID:15363391
- Eif2ak3: Eif2ak3<tm1Drc>/Eif2ak3<tm1Drc> PMID:11997520
- Smtn: Smtn<tm1Gve>/Smtn<tm1Gve> PMID:16285958
- Mettl23: Mettl23<em1Ogu>/Mettl23<em1Ogu> PMID:28930672
- Zic3: Zic3<tm1Bca>/Zic3<tm1Bca> PMID:11959836; Zic3<tm1Bca>/Y PMID:11959836; Zic3<tm1Bca>/Zic3<+> PMID:11959836
- Jade1: Jade1<Gt(pGT1,2,3)E148Vw>/Jade1<Gt(pGT1,2,3)E148Vw> PMID:14612400
- Hmga2: Hmga2<em1Sson>/Hmga2<em1Sson> PMID:34878116
- Tex19.1: Tex19.1<tm1.2Ics>/Tex19.1<tm1.2Ics> PMID:23674551
- Upk2: Upk2<tm1Tsun>/Upk2<tm1Tsun> PMID:15611339
- tip: tip/tip
- Pura (purine rich element binding protein A): Pura<tm1Herm>/Pura<tm1Herm> PMID:22010047
- Igf2bp1: Igf2bp1<Gt(OST33739)Lex>/Igf2bp1<Gt(OST33739)Lex> PMID:15121863
- Rplp1: Rplp1<tm1.1Melt>/Rplp1<tm1.2Melt> PMID:24959908
- Fkrp: Fkrp<tm1Itl>/Fkrp<tm1Itl> PMID:20675713
- Fgf9: Fgf9<tm1Fwan>/Fgf9<tm1Fwan> PMID:16496342
- Hmox1: Hmox1<tm1Mlee>/Hmox1<tm1Mlee> PMID:10207174; Hmox1<tm1Poss>/Hmox1<tm1Poss> PMID:9380735; Hmox1<tm1.2Gkl>/Hmox1<tm1.2Gkl> PMID:19398754
- Ehd1: Ehd1<tm1.2Haba>/Ehd1<tm1.2Haba> PMID:20359371
- Hcn2: Hcn2<trls-2J>/Hcn2<trls-2J>
- Ntf3: Ntf3<tm1Tojo>/Ntf3<tm1Tojo> PMID:7712171
- Pax9: Pax9<tm1Hpt>/Pax9<tm1Rbal> PMID:16236760
- Lx: Lx/Lx PMID:24539709
- Drc1: Drc1<em1Mngx>/Drc1<em1Mngx> PMID:34169321; Drc1<em2Mngx>/Drc1<em2Mngx> PMID:34169321; Drc1<em3Mngx>/Drc1<em3Mngx> PMID:34169321
- Scn9a: Scn9a<tm1Dgen>/Scn9a<tm1Dgen> PMID:25188265
- Pls3: Pls3<em1Bult>/Pls3<em1Bult> PMID:37751738; Pls3<em1Bult>/Y PMID:37751738
- Cyp11b2: Cyp11b2<tm1Hsk>/Cyp11b2<tm1Hsk> PMID:15731365
- Fbln1: Fbln1<tm1Tmpl>/Fbln1<tm1Tmpl> PMID:11564885
- Hsd17b4: Hsd17b4<tm1Baes>/Hsd17b4<tm1Baes> PMID:10748062
- Egr3: Egr3<tm1Jmi>/Egr3<tm1Jmi> PMID:9731539
- Inhbb: Inhbb<tm1Jae>/Inhbb<tm1Jae> PMID:8125256
- Lrrc4b: Lrrc4b<tm1Lex>/Lrrc4b<tm1Lex> PMID:31166939
- Rpl27a: Rpl27a<Sfa>/Rpl27a<+> PMID:21674502
- Xrcc5: Xrcc5<tm1Nus>/Xrcc5<tm1Nus> PMID:12531386
- Abl1 (Abl proto-oncogene 1, non-receptor tyrosine kinase): Abl1<tm1Mlg>/Abl1<tm1Mlg> PMID:20080568; Abl1<m1>/Abl1<m1> PMID:2065353; Abl1<tm1Mlg>/Abl1<tm1Mlg> PMID:8700526
- S1pr2: S1pr2<tm1Ytak>/S1pr2<tm1Ytak> PMID:20068174
- Gas1: Gas1<tm1Fan>/Gas1<tm1Fan> PMID:11456441
- Tnfrsf11b: Tnfrsf11b<tm1Khs>/Tnfrsf11b<tm1Khs> PMID:9647741; Tnfrsf11b<tm1Wss>/Tnfrsf11b<tm1Wss> PMID:9573043
- Pcsk1: Pcsk1<tm1Dfs>/Pcsk1<tm1Dfs> PMID:12145326; Pcsk1<em2Irli>/Pcsk1<em2Irli> PMID:35245347
- Intu (inturned planar cell polarity protein): Intu<dtm>/Intu<dtm> PMID:25774014
- Gnao1: Gnao1<tm1Ejne>/Gnao1<tm1Ejne> PMID:9050846; Gnao1<tm2.1Rneu>/Gnao1<+> PMID:24700286
- Zmynd10: Zmynd10<tm1(KOMP)Wtsi>/Zmynd10<tm1(KOMP)Wtsi> PMID:29601588
- Fus: Fus<tm1(DDIT3)Dron>/Fus<tm1(DDIT3)Dron> PMID:10654943
- Mnt: Mnt<tm1.1Awb>/Mnt<tm1.1Awb> PMID:15028671
- Gigyf2: Gigyf2<Gt(XH076)Byg>/Gigyf2<Gt(XH076)Byg> PMID:19744960
- Mycn: Mycn<tm1Par>/Mycn<+> PMID:1459449
- Ren1: Ren1<tm1Tkh>/Ren1<tm1Tkh> PMID:15563565
- Canx: Canx<tm1Den>/Canx<tm1Den> PMID:12370287; Canx<tm1.1Osb>/Canx<tm1.1Osb> PMID:26388295
- Fgfr3: Fgfr3<tm1Dor>/Fgfr3<tm1Dor> PMID:8630492; Fgfr3<tm1.1(FGFR3*)Ytc>/Fgfr3<tm1.1(FGFR3*)Ytc> PMID:28230213
- Zswim6: Zswim6<tm1.2Itl>/Zswim6<tm1.2Itl> PMID:28433741
- Pax6: Pax6<Sey-2H>/Pax6<+>; Pax6<Sey-3H>/Pax6<+>
- Lman1: Lman1<Gt(XST010)Byg>/Lman1<Gt(XST010)Byg> PMID:21795745
- Ctbp1: Ctbp1<tm1Sor>/Ctbp1<tm1Sor> PMID:12101226
- Pitx2: Pitx2<tm2.1Jfm>/Pitx2<tm2.1Jfm> PMID:11493526
- Zic4: Zic1/Zic4<tm1Kjmi>/Zic4<+> PMID:15338008
- Dsg4: Dsg4<lah-J>/Dsg4<lah-J> PMID:10839719
- Sptb: Sptb<ja>/Sptb<ja> PMID:6763106
- Npr3 (natriuretic peptide receptor 3): Npr3<tm1Unc>/Npr3<tm1Unc> PMID:10377427
- Srebf1: Srebf1<tm2Jdh>/Srebf1<tm2Jdh> PMID:9329978
- E2f3: E2f3<tm1Lees>/E2f3<tm1Lees> PMID:10733529
- Rxra: Rxra<tm3Ipc>/Rxra<tm3Ipc> PMID:11493527
- Nkx1-1: Nkx1-1<tm1Tlu>/Nkx1-1<tm1Tlu> PMID:14645517
- Akt1: Akt1<tm1Mbb>/Akt1<tm1Mbb> PMID:11533044; Akt1<tm1Hem>/Akt1<tm1Hem> PMID:12783884
- Hap1: Hap1<tm1Id>/Hap1<tm1Id> PMID:15496430
- Scg5: Scg5<tm1Led>/Scg5<tm1Led> PMID:10089884
- Ppp1r13l: Ppp1r13l<wa3>/Ppp1r13l<wa3> PMID:15661756
- Tmem67: Tmem67<tm1Dgen>/Tmem67<tm1Dgen> PMID:21725307
- Rabgef1: Rabgef1<tm1Glli>/Rabgef1<tm1Glli> PMID:15235600
- Prkdc: Prkdc<tm1.1Bpcc>/Prkdc<tm1.1Bpcc> PMID:21482716
- Pon3: Pon3<tm1Tigm>/Pon3<tm1Tigm> PMID:21952037
- Nfib: Nfib<tm1Rmg>/Nfib<+> PMID:15632069
- Perl: Perl<tm1Vlcg>/Perl<tm1Vlcg> PMID:24381249
- Kmt2e: Kmt2e<tm1.1Hjf>/Kmt2e<tm1.1Hjf> PMID:18952892
- Bcl6: Bcl6<tm1Htno>/Bcl6<tm1Htno> PMID:10533607; Bcl6<tm1Sdt>/Bcl6<tm1Sdt> PMID:17526724
- Mef2a: Mef2a<tm1Eno>/Mef2a<tm1Eno> PMID:12379849
- Lmod2 (leiomodin 2 (cardiac)): Lmod2<tm1(KOMP)Vlcg>/Lmod2<tm1(KOMP)Vlcg> PMID:26487682
- Pdlim7: Pdlim7<Gt(OST445990)Lex>/Pdlim7<+> PMID:24278323; Pdlim7<Gt(OST445990)Lex>/Pdlim7<Gt(OST445990)Lex> PMID:24278323
- Ptprs: Ptprs<tm1Dro>/Ptprs<tm1Dro> PMID:12471016
- Sulf2: Sulf2<Gt(XST155)Byg>/Sulf2<Gt(XST155)Byg> PMID:17116694
- Rai1: Rai1<tm1Jrl>/Rai1<tm1Jrl> PMID:15746153
- Sp4: Sp4<tm1Sus>/Sp4<tm1Sus> PMID:11532028; Sp4<tm1Ssp>/Sp4<tm1Ssp> PMID:8660867; Sp4<tm1Krc>/Sp4<tm1Krc> PMID:11007485
- Ubr3: Ubr3<tm1Ytkw>/Ubr3<tm1Ytkw> PMID:17462990
- Adcyap1 (adenylate cyclase activating polypeptide 1): Adcyap1<tm1Aba>/Adcyap1<tm1Aba> PMID:11687615; Adcyap1<tm1Nms>/Adcyap1<tm1Nms> PMID:17945412
- Rap1gds1 (RAP1, GTP-GDP dissociation stimulator 1): Rap1gds1<tm1Ytk>/Rap1gds1<tm1Ytk> PMID:10793158
- t: t<AE5>/t<AE5> PMID:1003081
- Dnmt3b: Dnmt3b<tm1.1Ics>/Dnmt3b<tm2.1Ics> PMID:20439742
- Dll3: Dll3<pu>/Dll3<pu>; Dll3<tm1Rbe>/Dll3<tm1Rbe> PMID:11923214
- Flrt3: Flrt3<tm1Kln>/Flrt3<tm1Kln> PMID:19056886; Flrt3<tm2Kln>/Flrt3<tm2Kln> PMID:19056886
- Mir124a-1: A930011O12Rik/Mir124a-1<tm1Tfur>/A930011O12Rik/Mir124a-1<tm1Tfur> PMID:21857657
- Dlg4: Dlg4<tm1Grnt>/Dlg4<tm1Grnt> PMID:9853749
- Cacna1b: Cacna1b<tm1.1Dili>/Cacna1b<tm1.1Dili> PMID:20852623
- Lefty1: Lefty1<tm1Hmd>/Lefty1<tm1Hmd> PMID:9708731
- Dpp9: Dpp9<tm1.1Mdg>/Dpp9<+> PMID:24223149
- Hyal2: Hyal2<tm1.1Bfla>/Hyal2<tm1.1Bfla> PMID:18772348; Hyal2<tm1.1Bfla>/Hyal2<tm1.1Bfla> PMID:28081210
- Kirrel1: Kirrel1<Gt(VICTR20)20Lex>/Kirrel1<Gt(VICTR20)20Lex> PMID:11416156
- Errfi1: Errfi1<tm1.1Jwj>/Errfi1<tm1.1Jwj> PMID:17987665
- Clmp: Clmp<tm1Fgr>/Clmp<tm1Fgr> PMID:29361518; Clmp<tm1.1Fgr>/Clmp<tm1.1Fgr> PMID:29361518
- Nr5a1: Nr5a1<tm1Klp>/Nr5a1<tm1Klp> PMID:7491115
- Tbx3: Tbx3<tm2.1Moon>/Tbx3<tm2.1Moon> PMID:22203979
- Hey2: Hey2<tm1Gess>/Hey2<tm1Gess> PMID:12372253; Hey2<tm1Mtc>/Hey2<tm1Mtc> PMID:12454287; Hey2<tm1Uts>/Hey2<tm1Uts> PMID:12372254; 1 more
- Tspan15: Tspan15<em1Psf>/Tspan15<em1Psf> PMID:29520422
- Atf2: Atf2<tm1Glm>/Atf2<tm1Glm> PMID:8538792
- Sbf1: Sbf1<tm1Mlc>/Sbf1<tm1Mlc> PMID:11994405
- Hells: Hells<tm1Rarc>/Hells<tm1Rarc> PMID:15105378
- Foxn1: Foxn1<nu-Y>/Foxn1<nu-Y>; Foxn1<nu>/Foxn1<nu> PMID:5980117
- Ikzf1: Ikzf1<tm1Kge>/Ikzf1<tm1Kge> PMID:7923373
- Ezr: Ezr<tm1Sats>/Ezr<tm1Sats> PMID:15809309
- Ulk4: Ulk4<tm1a(KOMP)Wtsi>/Ulk4<tm1a(KOMP)Wtsi> PMID:27445138
- Bdnf (brain derived neurotrophic factor): Bdnf<tm1Gdy>/Bdnf<tm1Gdy> PMID:7746324; Bdnf<tm1Jae>/Bdnf<tm1Jae> PMID:12620975
- Psen1: Psen1<tm2Psgh>/Psen1<tm2Psgh> PMID:11804702
- Pdgfrb: Pdgfrb<tm1Sor>/Pdgfrb<tm5Sor> PMID:11239463
- Csf1: Csf1<op>/Csf1<op> PMID:11756160
- Crebbp: Crebbp<tm1Pkb>/Crebbp<tm1Pkb> PMID:12384703
- Pepd: Pepd<dal>/Pepd<dal> PMID:21472842
- Htr2c: Htr2c<tm1Knk>/Htr2c<tm1Knk> PMID:19036977; Htr2c<tm1Knk>/Y PMID:19036977; Htr2c<tm1.1Eme>/Y PMID:20394819
- Clta: Clta<tm1.2Fmb>/Clta<tm1.2Fmb> PMID:27540116
- Hmgcs2: Hmgcs2<em1(IMPC)Tcp>/Hmgcs2<em1(IMPC)Tcp> PMID:35421611
- Hoxc13: Hoxc13<tm1Mrc>/Hoxc13<tm1Mrc> PMID:9420327; Hoxc13<tm2Mrc>/Hoxc13<tm2Mrc> PMID:9420327
- Sumf1: Sumf1<Gt(RST760)Byg>/Sumf1<Gt(RST760)Byg> PMID:17360554
- Serp1: Serp1<tm1Hori>/Serp1<tm1Hori> PMID:16705175
- Runx3 (runt related transcription factor 3): Runx3<tm1Yg>/Runx3<tm1Yg> PMID:12093746
- Elp1: Elp1<tm1.1Id>/Elp1<tm1.2Id> PMID:22922231
- Polr2a: Polr2a<tm2Cdn>/Polr2a<tm2Cdn> PMID:10071215
- Ctcf: Ctcf<tm2.1Gal>/Ctcf<+> PMID:18923423
- Zfp148: Zfp148<tm1Djl>/Zfp148<tm1Djl> PMID:16517939
- Ackr3: Ackr3<tm1Jgo>/Ackr3<tm1Jgo> PMID:18442043
- Mbnl2 (muscleblind like splicing factor 2): Mbnl2<tm1.1Sws>/Mbnl2<tm1.1Sws> PMID:22884328
- Hp1bp3 (heterochromatin protein 1, binding protein 3): Hp1bp3<tm1a(EUCOMM)Wtsi>/Hp1bp3<tm1a(EUCOMM)Wtsi> PMID:25662603; Hp1bp3<tm1a(EUCOMM)Wtsi>/Hp1bp3<+> PMID:25662603
